Organism: Mus musculus
Source: Alliance of Genome Resources disease annotations
Evidence codes: IEA electronic annotation; TAS traceable author statement

Associated genes (1):
- Fscn2 (fascin actin-bundling protein 2): implicated, TAS (Fscn2<tm2Sykk>) PMID:16043865; TAS (Fscn2<tm1Sykk>) PMID:16043865 | implicated via orthology, IEA based on FSCN2 (Hsa)

Disease: retinitis pigmentosa 30
A retinitis pigmentosa that has material basis in mutation in the FSCN2 gene on chromosome 17q25.
Identifier: DOID:0110406
Synonyms: FSCN2-related condition; RP30
Parent terms: is a retinitis pigmentosa
